signal recognition particle binding
Schizosaccharomyces pombe, Gene Ontology annotations

Binding to a signal recognition particle.

Identifier: GO:0005047
Parent terms: is a ribonucleoprotein complex binding
Aspect: molecular function
Evidence codes: IBA biological aspect of ancestor; IEA electronic annotation; ISO sequence orthology

Genes annotated directly (5):
- der1 (Der1 family protein): enables, IBA
- SPOM_SPAC1687.17C (Der1 family protein): enables, IBA
- srp101 (signal recognition particle receptor alpha subunit Srp101): enables, IEA; IBA
- srp102 (signal recognition particle receptor beta subunit Srp102): enables, ISO
- srp68 (putative signal recognition particle subunit protein): enables, IEA; IBA
